Organism: Rattus norvegicus
Source: Gene Ontology annotations
Aspect: molecular function
Evidence codes: IDA direct assay; IEA electronic annotation; ISO sequence orthology; ISS sequence or structural similarity

Genes annotated directly (3):
- Atxn1 (ataxin 1): enables, ISS; ISO
- Fmr1 (fragile X messenger ribonucleoprotein 1): enables, ISS; ISO
- Rps7 (ribosomal protein S7): enables, IDA PMID:511842

Genes annotated directly: enables, ISO (7):
Mcrs1, Pabpc1, Hnrnpc, Pabpc4, Cirbp, Ssb, Ssbl1

Genes annotated directly: enables, IEA; ISO (10):
Dazap1, Dis3l2, Khdrbs1, Khdrbs2, Msi1, Msi2, Patl1, Pnpt1, Rbm11, Rbms3

GO term: poly(U) RNA binding
Binding to a sequence of uracil residues in an RNA molecule.
Identifier: GO:0008266
Synonyms: poly(U) binding
Parent terms: is a poly-pyrimidine tract binding
